Organism: Homo sapiens
Source: miEAA, GO Annotations indirect mature

microRNAs (8):
hsa-miR-151a-5p, hsa-miR-505-5p, hsa-miR-335-5p, hsa-miR-4256, hsa-miR-151b, hsa-miR-4786-3p, hsa-miR-449b-3p, hsa-miR-4750-3p

microRNA set: positive regulation of uterine smooth muscle contraction (GO:0070474)
